Organism: Homo sapiens
Source: ChEA3 tissue library, endocrine glands
Content: genes co-expressed with the factor in samples of this tissue

Co-expressed genes (300):
RAB25, AP1M2, SACK1H, PRSS8, ORMDL3, TMEM125, MYH14, CLDN7, SPRYD3, CAMSAP3, DYNC2I2, CLDN3, ABHD12, LSR, FOXP4, ZNF575, IGSF8, RAB11B, ELMO3, RETREG2, GNL1, ERBB2, CLDN4, ALKAL1, C1orf210,
TTC9, CENPB, FBXL16, ST14, NFKBIL1, CRB3, DNAJB2, JUP, METRNL, DDR1, CAPN1, CNKSR1, PGAP3, TMEM129, SPINT2, TMC4, KDF1, DNASE2, PRKCSH, XXCOS-LUCA11.5, SSH3, GPR27, SLC38A10, SIGIRR, RALY,
GNB2, PPARD, TNK1, ZNF319, CDIPT, SOWAHA, ZBTB4, ZER1, TMEM141, PRPF6, ADGRL1, KRT18, RNF224, STIM1, DDAH2, PNMA6A, EPCAM, ECI1, EVPL, ANXA9, F11R, CLIC3, RNF187, WFDC2, MAL,
ABCA3, PATZ1, S100A5, SPINT1, TJP3, CDC50B, AGPAT1, ZBTB22, TMEM9B, ARHGEF16, ST6GALNAC2, ZNF865, LAD1, FAAH2, S100A14, PPDPF, RUSF1, TEX261, CCNI, RING1, EPS8L1, B3GNT9, CSRP1, EIF3C, TMBIM1,
MMP15, DLX3, PPP1R11, MFSD6L, PERP, PTK7, C2CD4D, CLDN9, SDF4, VSIG2, WDR86, CRIP2, CPLANE2, AGPAT2, LBH, CAPNS1, SLC16A11, CLDN23, AC012314.1, AC012314.2, AC012314.3, AC012314.4, AC012314.5, AC012314.6, PRSS16,
ODAD4, RP11-848P1.7, F8A1, ENTPD2, CCHCR1, FKBP8, FUCA1, UBE2QL1, HNRNPUL2, EMC10, CRYGN, SH2D4A, CDS1, INHBB, LTBP3, PKP3, ECRG4, AC072052.7, DAP, STXBP2, GJD3, HPN, S100A1, SLC25A23, AKT1,
RBM15B, FSCN2, CDC42BPG, AC006449.1, AC006449.2, PYGO2, VAMP8, CIMAP3, APH1A, IGFALS, PRKAR1B, EIF4E3, PIP5K1C, CHPF, NHLRC1, S100A13, PBXIP1, GPR108, B3GALT6, SLC22A17, BCAM, ZNF837, NCSTN, LRP11, DGCR2,
DYNLRB2, MVB12B, LLGL2, PCK2, CD81, PLXNB2, CBX7, STXBP6, INPP5K, FBXW4, APMAP, TEF, LHPP, EFHD1, TMED3, SH3BGRL2, PTPA, TMEM54, UBXN10, EFEMP2, CERS4, RBPMS, TPD52, NKX2-8, VEGFC,
PEX6, SCX, MXRA8, ZBED2, COXFA4L2, ISLR, TMEM37, LINGO1, TRIM8, NAGA, C1QTNF5, AXIN1, SEPTIN8, TSTD1, ABHD14B, TMEM238, PTPRF, HNRNPA0, MACROD1, GIT1, ZNF219, C1orf115, TLE5, ISY1-RAB43, ILDR1,
AIP, CNDP2, ANXA11, MAP3K11, EEF1G, CXXC5, DAB2IP, TNFSF13, NR2F6, SH2B2, C11orf52, DLG3, TXNDC11, CHI3L2, PPP1R14C, CCDC92, BCR, FCF1P2, RAB11FIP3, KRTCAP3, HIRIP3, NUDT8, HEBP2, PLEKHA4, RXRG,
MYO5B, ZNF768, RPS4X, PPL, CHMP6, TSPAN9, RP11-216L13.16, ESRP2, VANGL2, HEY2, SART1, OVOL2, ZNF784, COX4I2, CAPG, TPRG1L, PPIC, CLPTM1L, CD164L2, RPS6KA2, RAB34, ABCA2, SSBP4, EPHB6, CUX1,
CTSZ, RTN3, FURIN, TPT1, GGT7, GSDMD, F8A3, PFKL, ADGRG1, INPP5J, GJB3, GTF2F1, WWC1, PRKCZ, CTXN1, MED29, ZNF524, ARVCF, FLOT2, BCL9, USF2, RHPN1, C3orf36, CELSR2, GHDC

Transcription factor: ZBTB42 (zinc finger and BTB domain containing 42)
